# hsa-miR-589-3p

Organism: Homo sapiens
Source: DIANA-TarBase v9

Targets supported by HITS-CLIP (117):
MAP1B TMEM60 CRKL PHF20 TRAPPC10 MYO1B SMAD1 DYRK2 DNAJB14 G3BP2 DIS3L ARHGEF11 TFDP2 SLX4IP HNRNPLL SPARC NR1D1 DICER1 SLC71A2 ATP6AP1 RPS6KB1 MMS19 SLC35A4 ZCCHC3 NUAK1
CDK5RAP2 FNDC3B NFIB COPZ1 SMG1 TAF13 USP32 PRKCI HOMER1 CMC1 PMPCB PCGF5 PIM1 SNX27 HMGA2 PLCG1 TOP1 ENSG00000288699 VCP PPIL4 EFTUD2 ANKRD26 SIPA1L2 TM9SF3 ENSG00000258653
LUC7L3 NUP210 XPO7 RIOX1 CYP26B1 MACF1 PCSK7 ZFYVE16 TAOK1 MYO15B RTKN2 FBXO7 SYNE2 DDB1 VTI1A ZMYM4 FBXO30 HMCN1 E2F8 SEPHS1 DCPH1 ELAVL1 SNX2 SNRNP40 ZNF827
RREB1 MFSD8 PDSS1 TRIM2 PPP4R1 CCDC47 SYT4 CPT2 IRS1 MMS22L MET MAN1A2 ZMYM2 SETBP1 PARP4 ATF1 NUP188 CITED2 CLCN7 DNAJC13 ADAM9 GREB1 TOP2B GARS1 SYNGAP1
ZBTB4 RAB8A AKIRIN1 BIRC6 SETDB1 PPP3CB NTAQ1 ZNF410 H3C6 ACTR3B ABL2 HMGCS1 PSMA4 TLE1 FBXO9 RPL27 GIPC1

Targets supported by HITS-CLIP, PAR-CLIP (27):
- CELF1 (CUGBP Elav-like family member 1)
- CSDE1 (cold shock domain containing E1)
- DCP2 (decapping mRNA 2)
- DDX17 (DEAD-box helicase 17)
- EIF4A2 (eukaryotic translation initiation factor 4A2)
- FOS (Fos proto-oncogene, AP-1 transcription factor subunit)
- FUBP3 (far upstream element binding protein 3)
- HADHB (hydroxyacyl-CoA dehydrogenase trifunctional multienzyme complex subunit beta)
- HIF1A (hypoxia inducible factor 1 subunit alpha)
- HIPK1 (homeodomain interacting protein kinase 1)
- HSP90AB1 (heat shock protein 90 alpha family class B member 1)
- KBTBD2 (kelch repeat and BTB domain containing 2)
- MFAP1 (microfibril associated protein 1)
- MOB1A (MOB kinase activator 1A)
- NSD1 (nuclear receptor binding SET domain protein 1)
- OSER1 (oxidative stress responsive serine rich 1)
- OSMR (oncostatin M receptor)
- POU2F1 (POU class 2 homeobox 1)
- RAB5C (RAB5C, member RAS oncogene family)
- RBPJ (recombination signal binding protein for immunoglobulin kappa J region)
- RPL4 (ribosomal protein L4)
- SEC23A (SEC23 homolog A, COPII component)
- SKP2 (S-phase kinase associated protein 2)
- THBS1 (thrombospondin 1)
- WEE1 (WEE1 G2 checkpoint kinase)
- ZBTB39 (zinc finger and BTB domain containing 39)
- ZBTB44 (zinc finger and BTB domain containing 44)

Targets supported by Microarrays, Western Blot (1):
MGMT

Targets supported by PAR-CLIP (557):
AAMP ABL1 ACADVL ACTB ACTG1 ADCY3 ADD1 ADRB2 AGAP1 AGO2 AGRN AHDC1 AIMP1 AKAP11 AKAP13 ANAPC13 ANKLE2 ANKRD10 ANKRD11 ANLN AP1G1 AP2M1 AP3D1 AP3M1 AR
ARFGEF1 ARHGAP23 ARHGAP29 ARHGAP35 ARHGEF3 ARIH1 ARL1 ARPC4 ASH1L ASXL1 ASXL2 ATF6B ATF7 ATL2 ATP13A1 ATP1A1 ATP1B1 ATP2A2 ATP5IF1 ATP6AP2 ATP6V1B2 B4GALT1 BACH2 BAZ2A BCAR3
BCL2L2 BCL7A BCORL1 BCR BLTP2 BPTF BRD2 BRD4 BRMS1 C1orf226 C6orf47 CACNB3 CALM3 CAMTA1 CAPG CAPNS1 CAPRIN1 CAV1 CAV2 CBX5 CCDC32 CCDC77 CCDC97 CDC20 CDC23
CDC42BPB CDC42EP1 CDC42EP3 CDK6 CDKN1A CELSR3 CEP350 CERK CFL2 CHAF1B CHD3 CHMP2B CHP1 CHSY1 CHTF8 CLDN4 CLOCK CLSTN1 CLTC CLUH CMTM4 CNOT6 COL12A1 COPB2 COQ8A
CPNE1 CPSF1 CREB3L2 CREBRF CRIP2 CSNK1A1 CSNK2A1 CSNK2A3 CTDSPL2 CTNNA1 CTNNBL1 CTNS CUL3 CUTA CUX1 CYTH2 DAXX DBN1 DCAF10 DCAF5 DCAF7 DCP1B DCTD DDX10 DDX23
DDX24 DGCR2 DHRS3 DHX30 DIAPH1 DNAAF5 DNAJA2 DNAJB2 DOK3 DOT1L DPAGT1 DRAP1 DROSHA DTX3 DYNLL2 ECPAS EEF2 EGFR EIF2AK3 EIF2B4 EIF3E EIF3M EIF4A1 EIF4EBP2 EIF5
ENSG00000263020 ENSG00000270299 ENSG00000286235 ENTPD7 EP300 EPB41L2 ERI1 ESCO2 ETF1 FAF2 FAM161A FASN FASTK FAT1 FBXO31 FBXW2 FBXW4 FEM1B FHIP1B FIP1L1 FMNL3 FNBP4 FOXC1 FOXK1 FOXK2
FOXP4 FRS2 FTL FYRD1 FZR1 GAA GABPB1 GANAB GBF1 GCDH GDI1 GJC1 GLI2 GLRX2 GMEB1 GMPS GNG12 GOSR1 GOT2 GPATCH11 GPCPD1 GPI GPRC5A GRHL2 GRPEL1
GSK3B GTF3C2 GTF3C4 H2AC20 HIF1AN HIVEP1 HNRNPU HPCAL1 HPCAL4 HSPA13 HSPA1B HSPA8 HTATSF1 HUWE1 HYOU1 IFI6 ILRUN IMMT INAVA INO80 INTS1 IP6K1 IRF2BP2 ITM2C ITPR3
ITPRID2 JCAD JPT2 JUND KAT6B KAT7 KCNH6 KCTD15 KDM3B KIAA0513 KIAA2013 KLHL15 KLK4 KMT2A KMT2E KPNB1 LARS2 LATS2 LDHB LDLR LMTK2 LOC128125822 LRRC20 LRRC58 LRRC59
LRRC8A LSM14A LZTS2 MAGEB2 MAGED1 MAP3K4 MARCHF7 MAX MCL1 MCM2 MCM3AP MDGA1 MED1 MED22 MED29 MEGF8 METTL17 METTL25B MGAT2 MGLL MIB1 MIMS1 MIP MKLN1 MKRN1
MKRN3 MLLT3 MROH6 MRPL51 MRPS25 MT-CYB MTF1 MTPAP MYH9 MYLIP MYPOP NAA38 NAA50 NAB2 NBAS NCKIPSD NDFIP2 NDUFAB1 NET1 NHSL3 NIBAN2 NKD1 NKX1-2 NLRP1 NMT1
NOLC1 NOMO1 NPHP3 NR2F6 NR6A1 NRAS NRDC NRGN NSD2 NUCLEOLIN NUDT21 NUFIP2 NUP205 NUP42 NUP50 NUP85 OARD1 OGA OGG1 OR13C8 OVOL1 P4HB PAFAH1B2 PANK3 PANK4
PANX1 PARK7 PCGF2 PCIF1 PCMT1 PDCD11 PDE12 PDLIM1 PDP1 PDXK PEAK1 PELO PEX26 PFKL PGAM1 PGPEP1 PIEZO1 PIGM PITPNA PKMYT1 PLCXD1 PLP2 PLXNB2 PMF1-BGLAP POLD4
POLDIP3 POLE4 POLR1A POU6F1 PPP1R35 PPP2R2A PPP6R3 PPRC1 PRC1 PRDX1 PRDX4 PRKAG1 PRKCD PRKCH PRMT1 PRMT2 PRMT5 PRPF40B PRPF8 PRPS1 PRRC2A PRUNE1 PSMA6 PSME3 PTAR1
PTBP1 PTCD1 PTGR3 PTPA PTPN1 PTPN3 PTPRF PTTG1IP PXDN PXN QNG1 RAB11FIP1 RAB11FIP5 RAB14 RAB3B RAB7A RAC1 RACK1 RASSF7 RBM10 RBM15 RBM25 RBM26 RBM39 RC3H2
RCBTB1 RCL1 RGMA RGP1 RGS16 RHOU RLIM RNF114 RNF139 RNF145 RNF213 RNF214 RNF40 RPF2 RPL31 RPL35 RPL5 RPLP0 RPTOR RRP12 RUNX1 RUSC1 SACS SAMD8 SAP30BP
SBNO1 SBNO2 SCAMP3 SCD SEC16A SEC61A1 SELENOS SEMA4F SENP5 SERPINE2 SERPINH1 SETD5 SETD7 SF3A2 SF3B3 SFT2D1 SGSM2 SHISAL1 SHLD2 SIK1 SLC16A1 SLC25A5 SLC29A1 SLC35E1 SLC39A1
SLC44A1 SLC61A1 SLC7A1 SLC7A5 SLC9A3 SLK SMAD3 SMAD4 SMARCA4 SMNDC1 SMTN SNAPC3 SP1 SPAG5 SPATS2 SPCS1 SPEN SPRING1 SPSB3 SRCAP SREBF1 SRGAP2 SRP68 SRRM2 SSH2
SSRP1 SSU72 ST6GALNAC6 STC2 STK24 STK35 STK40 STX10 SUPT7L SURF4 SYF2 TAF9B TASP1 TBL1XR1 TEP1 TET3 TGFBR2 THAP2 THG1L TM2D2 TMED10 TMED7 TMEM183A TNFRSF10B TNPO2
TNRC6B TOR1AIP2 TPBG TPM3 TRAF6 TRAM1 TRIB3 TRIM28 TRIM41 TRIM58 TRIM8 TRIO TRRAP TTC7B TTK TTPAL TUT1 TYW2 UBAP1 UBE2I UBE2N UBR4 UCHL1 UCK2 UGDH
UNC45A UPF1 USP22 USP38 VDAC3 WAPL WASL WDTC1 WIPI1 WIPI2 WNK1 XIAP XRCC3 XRCC5 YWHAH ZBTB20 ZBTB5 ZC3H4 ZFAND5 ZNF134 ZNF316 ZNF451 ZNF473 ZNF507 ZNF561
ZNF596 ZNF609 ZNF641 ZNF646 ZNF654 ZNF680 ZNF707

Targets supported by PAR-CLIP, qCLASH (1):
- PDIA6 (protein disulfide isomerase family A member 6)

Targets supported by qCLASH (2):
ADH5, USP24
